ATP-dependent activity, acting on DNA
Canis lupus familiaris, Gene Ontology annotations

Catalytic activity that acts to modify DNA, driven by ATP hydrolysis.

Identifier: GO:0008094
Synonyms: adenosinetriphosphatase (DNA-dependent); ATPase activity, acting on DNA; ATPase, acting on DNA; DNA dependent ATPase activity; DNA-dependent adenosinetriphosphatase activity; DNA-dependent ATPase activity
Parent terms: is a catalytic activity, acting on DNA; is a ATP-dependent activity
Child terms with annotated genes: DNA helicase activity (57); DNA clamp loader activity (7); DNA topoisomerase type II (double strand cut, ATP-hydrolyzing) activity (3); DNA translocase activity (4); DNA/RNA helicase activity (6); ATP-dependent DNA/DNA annealing activity (4); DNA clamp unloader activity (2); ATP-dependent protein-DNA unloader activity (1); ATP-dependent chromatin remodeler activity (26); ATP-dependent DNA damage sensor activity (16)
Aspect: molecular function
Evidence codes: IBA biological aspect of ancestor; IEA electronic annotation

Genes annotated directly (7):
- DMC1 (DNA meiotic recombinase 1): enables, IEA; IBA
- HLTF (helicase like transcription factor): enables, IBA; IEA
- RAD51B (RAD51 paralog B): enables, IBA; IEA
- BPTF (bromodomain PHD finger transcription factor): contributes to, IEA
- RAD51 (RAD51 recombinase): enables, IEA; IBA
- RBBP4 (RB binding protein 4, chromatin remodeling factor): contributes to, IEA
- TTF2 (transcription termination factor 2): enables, IBA; IEA

Genes annotated directly: enables, IEA (19):
BLM, BTAF1, CDK7, CHD6, CHD8, DHX36, ERCC6, INO80, MSH2, MSH6, RAD51D, RAD54B, RAD54L, RFC3, RUVBL1, RUVBL2, SMARCAL1, XRCC5, XRCC6

Further genes annotated to more specific terms (89):
A0A8I3PIT3, ARID1A, ASCC3, ATAD5, BRIP1, CECR2, CHD1, CHD1L, CHD2, CHD3, CHD4, CHD5, CHD7, CHTF18, DAXX, DDX1, DDX11, DHX30, DHX9, DNA2, ERCC2, ERCC3, ERCC6L, FANCM, FBH1,
G3BP1, HELB, HELLS, HELQ, HFM1, IGHMBP2, MCM2, MCM3, MCM4, MCM5, MCM6, MCM7, MCM8, MCM9, MCMDC2, MLH1, MLH3, MRE11, MSH3, MSH4, MSH5, MYD88, NAV2, PIF1, PMS1,
PMS2, POLQ, RAD17, RAD50, RAD51C, RAD54L2, RECQL, RECQL4, RECQL5, RFC1, RFC2, RFC4, RFC5, RTEL1, SETX, SMARCA1, SMARCA5, SMARCAD1, SMARCB1, SMARCC1, SMARCD1, SMARCD3, SMARCE1, SNRNP200, SPO11,
SRCAP, SUPV3L1, TOP2A, TOP2B, TP53, TWNK, UPF1, WAPL, WRN, WRNIP1, XRCC2, XRCC3, ZGRF1, ZRANB3
